# AC117232.1

Organism: Mus musculus
Source: miEAA, NPInter precursor

microRNAs (3):
mmu-mir-29a, mmu-mir-374b, mmu-mir-222
